microRNA set: UGAGAGG
Species: Mus musculus
Database: miEAA, miRBase Seed family mature

microRNAs (1):
- mmu-miR-7063-5p
